Organism: Danio rerio
Source: FishEnrichr library GO Biological Process GeneRIF
Set type: genes linked to the term through PubMed papers that mention both

Genes (15):
bbs7 192346 rln1 wwtr1 crb2a crb2b rab8a cfap53 pcsk5a pals1a pcsk5b crb1 prickle2b cc2d2a yap1

Set: vesicle localization (GO:0051648)
